positive regulation by virus of viral protein levels in host cell
Homo sapiens, Gene Ontology annotations

Any process where the infecting virus increases the levels of viral proteins in a cell.

Identifier: GO:0046726
Synonyms: positive regulation of viral protein levels; up regulation of viral protein levels in host cell; up-regulation of viral protein levels in host cell; upregulation of viral protein levels in host cell
Parent terms: is a regulation by virus of viral protein levels in host cell; is a positive regulation of viral process
Aspect: biological process
Evidence codes: IMP mutant phenotype

Genes annotated directly (4):
- DDB1 (damage specific DNA binding protein 1): involved in, IMP (has input UniProtKB:Q99IB8-PRO_0000045596) PMID:23137809
- HACD3 (3-hydroxyacyl-CoA dehydratase 3): involved in, IMP (has input UniProtKB:Q9WMX2-PRO_0000037551) PMID:18160438
- STAU1 (staufen double-stranded RNA binding protein 1): involved in, IMP (has input UniProtKB:Q99IB8-PRO_0000045599; has input UniProtKB:Q99IB8-PRO_0000045592) PMID:23907398
- TBC1D20 (TBC1 domain family member 20): involved in, IMP (has input UniProtKB:P27958-PRO_0000037566) PMID:17686842
